GO term: retinyl-palmitate esterase activity
Species: Gallus gallus
Database: Gene Ontology annotations
Description: Catalysis of the reaction: retinyl palmitate + H2O = retinol + palmitate + H+.
Identifier: GO:0050253
Parent terms: is a carboxylic ester hydrolase activity
Child terms with annotated genes: all-trans-retinyl-palmitate hydrolase, 11-cis retinol forming activity (1)
Aspect: molecular function
Evidence codes: IBA biological aspect of ancestor; IEA electronic annotation

Genes annotated directly (3):
- PLB1 (phospholipase B1): enables, IBA
- PNPLA4 (patatin like phospholipase domain containing 4): enables, IEA
- CEL (carboxyl ester lipase): enables, IBA

Further genes annotated to more specific terms (1):
- RPE65 (RPE65, retinoid isomerohydrolase)
